negative regulation of pseudopodium assembly
Dictyostelium discoideum, Gene Ontology annotations

Any process that stops, prevents, or reduces the frequency, rate or extent of the assembly of pseudopodia.

Identifier: GO:0031273
Parent terms: is a regulation of pseudopodium assembly; is a negative regulation of plasma membrane bounded cell projection assembly
Regulates: negatively regulates pseudopodium assembly
Aspect: biological process
Evidence codes: IMP mutant phenotype

Genes annotated directly (2):
- pten (3-phosphatidylinositol 3-phosphatase): acts upstream of or within, IMP PMID:38940195
- pakC (PAKA subfamily protein kinase): acts upstream of or within, IMP PMID:15483055
